histone ubiquitin ligase activity
Mus musculus, Gene Ontology annotations

Catalysis of the transfer of ubiquitin to a histone substrate.

Identifier: GO:0140852
Parent terms: is a ubiquitin protein ligase activity; is a histone modifying activity
Child terms with annotated genes: histone H2A ubiquitin ligase activity (6); histone H2B ubiquitin ligase activity (2); histone H3 ubiquitin ligase activity (4); histone H4 ubiquitin ligase activity (1)
Aspect: molecular function
Evidence codes: IEA electronic annotation; ISO sequence orthology; ISS sequence or structural similarity

Genes annotated directly (3):
- Dtx3l (deltex 3-like, E3 ubiquitin ligase): enables, IEA; ISO
- Huwe1 (HECT, UBA and WWE domain containing 1): enables, ISS; ISO
- Rnf168 (ring finger protein 168): enables, ISO

Further genes annotated to more specific terms (11):
G2e3, Hltf, Msl2, Pcgf3, Pcgf5, Phf7, Rnf2, Rnf20, Trim37, Ubr2, Uhrf1
